Curated Gene Ontology annotations of one organism
Evidence codes: ISS sequence or structural similarity

cytoplasm (cellular component, GO:0005737)
- SRY (Sex-determining region Y protein): located in, ISS
- CRYAA (Alpha-crystallin A chain): located in, ISS

mitochondrial inner membrane (cellular component, GO:0005743)
- MT-ND4L (NADH-ubiquinone oxidoreductase chain 4L): located in, ISS
- MT-CYB (Cytochrome b): located in, ISS

nuclear speck (cellular component, GO:0016607)
- SRY: located in, ISS

nucleus (cellular component, GO:0005634)
- SRY: located in, ISS
- CRYAA: located in, ISS

respiratory chain complex I (cellular component, GO:0045271)
- MT-ND4L: part of, ISS

sarcoplasm (cellular component, GO:0016528)
- MB (Myoglobin): located in, ISS

removal of superoxide radicals (biological process, GO:0019430)
- MB: involved in, ISS

NADH dehydrogenase (ubiquinone) activity (molecular function, GO:0008137)
- MT-ND4L: enables, ISS

nitrite reductase activity (molecular function, GO:0098809)
- MB: enables, ISS

oxygen carrier activity (molecular function, GO:0005344)
- MB: enables, ISS

peroxidase activity (molecular function, GO:0004601)
- MB: enables, ISS

Organism: Phocoena phocoena
